iodoaminopotentidine
Homo sapiens, Probes & Drugs

Targets (7):
- ADRA1A (adrenoceptor alpha 1A): biochemical pActivity 5.59
- ADRA1B (adrenoceptor alpha 1B): biochemical pActivity 5.59
- ADRA1D (adrenoceptor alpha 1D): biochemical pActivity 5.59
- HRH2 (histamine receptor H2): antagonist; biochemical pActivity 8.36
- HTR2A (5-hydroxytryptamine receptor 2A): biochemical pActivity 6.06
- HTR2B (5-hydroxytryptamine receptor 2B): biochemical pActivity 6.06
- HTR2C (5-hydroxytryptamine receptor 2C): biochemical pActivity 6.06
